# VA6(WBbt:0004862)

Organism: Caenorhabditis elegans
Source: WormEnrichr library Anatomic Associations WormBase 2018
Set type: genes associated with an anatomical structure

Genes (9):
- pag-3 (Zinc finger protein GFI1 homolog pag-3)
- bnc-1 (Basonuclin zinc finger protein homolog)
- dbl-1 (Protein dbl-1)
- cho-1 (High-affinity choline transporter 1)
- unc-17 (Vesicular acetylcholine transporter unc-17)
- unc-6 (Netrin unc-6)
- cfi-1 (AT-rich interactive domain-containing protein cfi-1)
- del-1 (Amiloride-sensitive sodium channel subunit alpha;Degenerin del-1)
- ace-2 (Carboxylic ester hydrolase)
